# regulation of DNA biosynthetic process

Organism: Mus musculus
Source: Gene Ontology annotations
Aspect: biological process
Evidence codes: IEA electronic annotation; IMP mutant phenotype; ISO sequence orthology; ISS sequence or structural similarity

Any process that modulates the frequency, rate or extent of DNA biosynthetic process.

Genes annotated directly (5):
- Sh2b1 (SH2B adaptor protein 1): involved in, IMP PMID:10644978
- Jade3 (jade family PHD finger 3): involved in, ISO
- Cdkn1a (cyclin dependent kinase inhibitor 1A): acts upstream of or within, IMP PMID:11981756 | involved in, IEA
- Tfdp1 (transcription factor Dp 1): acts upstream of or within, IMP (regulates DNA biosynthetic process) PMID:15448153
- Jade2 (jade family PHD finger 2): involved in, ISO

Genes annotated directly: involved in, IEA; ISO (5):
- Ing5 (inhibitor of growth family, member 5)
- Meaf6 (MYST/Esa1-associated factor 6)
- Ing4 (inhibitor of growth family, member 4)
- Jade1 (jade family PHD finger 1)
- Kat7 (K(lysine) acetyltransferase 7)

Shown not to apply (1):
- Pdgfa (platelet derived growth factor, alpha): involved in, ISS

Further genes annotated to more specific terms (89):
- Terc (telomerase RNA component)
- Atm (ataxia telangiectasia mutated)
- Gnl3l (guanine nucleotide binding protein nucleolar 3 like)
- Dcp2 (decapping mRNA 2)
- Nppc (natriuretic peptide type C)
- Vegfa (vascular endothelial growth factor A)
- Kcnk2 (potassium channel, subfamily K, member 2)
- Gsk3b (glycogen synthase kinase 3 beta)
- Gch1 (GTP cyclohydrolase 1)
- Crhr2 (corticotropin releasing hormone receptor 2)
- Dscc1 (DNA replication and sister chromatid cohesion 1)
- Terf1 (telomeric repeat binding factor 1)
- Dkc1 (dyskeratosis congenita 1, dyskerin)
- Acd (adrenocortical dysplasia)
- Gja1 (gap junction protein, alpha 1)
- Egf (epidermal growth factor)
- Fbxo4 (F-box protein 4)
- Trp53 (transformation related protein 53)
- Rfc5 (replication factor C (activator 1) 5)
- Prkd2 (protein kinase D2)
- Niban2 (niban apoptosis regulator 2)
- Polg2 (polymerase (DNA directed), gamma 2, accessory subunit)
- Exosc10 (exosome component 10)
- Ahr (aryl-hydrocarbon receptor)
- Ccna2 (cyclin A2)
- Cct5 (chaperonin containing TCP1 subunit 5)
- Camk2d (calcium/calmodulin-dependent protein kinase II, delta)
- Nfatc1 (nuclear factor of activated T cells, cytoplasmic, calcineurin dependent 1)
- Pif1 (PIF1 5'-to-3' DNA helicase)
- Rfc3 (replication factor C (activator 1) 3)
- Ptger2 (prostaglandin E receptor 2 (subtype EP2))
- Htr2a (5-hydroxytryptamine (serotonin) receptor 2A)
- Gfer (growth factor, augmenter of liver regeneration)
- Wrap53 (WD repeat containing, antisense to Trp53)
- Smoc2 (SPARC related modular calcium binding 2)
- Rfc2 (replication factor C (activator 1) 2)
- Rfc4 (replication factor C (activator 1) 4)
- Ptger4 (prostaglandin E receptor 4 (subtype EP4))
- Fgf2 (fibroblast growth factor 2)
- Ptk2b (PTK2 protein tyrosine kinase 2 beta)
- Pml (promyelocytic leukemia)
- Chek1 (checkpoint kinase 1)
- Hgf (hepatocyte growth factor)
- Pak3 (p21 (RAC1) activated kinase 3)
- Ptges3 (prostaglandin E synthase 3)
- Hnrnpu (heterogeneous nuclear ribonucleoprotein U)
- Atr (ataxia telangiectasia and Rad3 related)
- Tnks (tankyrase, TRF1-interacting ankyrin-related ADP-ribose polymerase)
- C3ar1 (complement component 3a receptor 1)
- Chtf8 (CTF8, chromosome transmission fidelity factor 8)
- Dusp1 (dual specificity phosphatase 1)
- Chtf18 (CTF18, chromosome transmission fidelity factor 18)
- Pot1b (protection of telomeres 1B)
- Ten1 (TEN1 telomerase capping complex subunit)
- Pinx1 (PIN2/TERF1 interacting, telomerase inhibitor 1)
- Dnajc2 (DnaJ heat shock protein family (Hsp40) member C2)
- Npm1 (nucleophosmin 1)
- Tcp1 (t-complex protein 1)
- Rgn (regucalcin)
- Cct8 (chaperonin containing TCP1 subunit 8)
- Cyp1b1 (cytochrome P450, family 1, subfamily b, polypeptide 1)
- Ctnnb1 (catenin beta 1)
- Tent4b (terminal nucleotidyltransferase 4B)
- Ctc1 (CTS telomere maintenance complex component 1)
- Nox4 (NADPH oxidase 4)
- Ddx39b (DEAD box helicase 39b)
- Nat10 (N-acetyltransferase 10)
- Wnt3a (WNT family member 3A)
- Terf2 (telomeric repeat binding factor 2)
- Cct4 (chaperonin containing TCP1 subunit 4)
- Stn1 (STN1, CST complex subunit)
- Cct7 (chaperonin containing TCP1 subunit 7)
- Hnrnpa1 (heterogeneous nuclear ribonucleoprotein A1)
- Pdgfb (platelet derived growth factor subunit B)
- Naf1 (nuclear assembly factor 1 ribonucleoprotein)
- Pot1a (protection of telomeres 1A)
- Fgfr4 (fibroblast growth factor receptor 4)
- Ankrd1 (ankyrin repeat domain 1)
- Cct6a (chaperonin containing TCP1 subunit 6A)
- Tnf (tumor necrosis factor)
- Parn (poly(A)-specific ribonuclease (deadenylation nuclease))
- Cct3 (chaperonin containing TCP1 subunit 3)
- Hnrnpd (heterogeneous nuclear ribonucleoprotein D)
- Dach1 (dachshund family transcription factor 1)
- Pdgfrb (platelet derived growth factor receptor, beta polypeptide)
- Adipoq (adiponectin, C1Q and collagen domain containing)
- Cct2 (chaperonin containing TCP1 subunit 2)
- Tinf2 (Terf1 (TRF1)-interacting nuclear factor 2)
- Arrb2 (arrestin, beta 2)

Identifier: GO:2000278
Synonyms: regulation of DNA anabolism; regulation of DNA biosynthesis; regulation of DNA formation; regulation of DNA synthesis
Parent terms: is a regulation of macromolecule biosynthetic process; is a regulation of DNA metabolic process
Regulates: regulates DNA biosynthetic process
Child terms with annotated genes: regulation of telomere maintenance via telomerase (42); negative regulation of DNA biosynthetic process (33); positive regulation of DNA biosynthetic process (60)
